Pik3c2a
Mus musculus, miEAA, miRTarBase mature

microRNAs (16):
mmu-miR-105 mmu-miR-129-5p mmu-miR-150-5p mmu-miR-1896 mmu-miR-1946a mmu-miR-1971 mmu-miR-1981-5p mmu-miR-212-5p mmu-miR-290a-3p mmu-miR-292a-3p mmu-miR-3087-3p mmu-miR-3110-5p mmu-miR-3470b mmu-miR-467a-5p mmu-miR-5125 mmu-miR-5127
